Organism: Danio rerio
Source: Alliance of Genome Resources disease annotations
Evidence codes: IEA electronic annotation

Associated genes (16):
- abcg2a (ATP-binding cassette, sub-family G (WHITE), member 2a): implicated via orthology, IEA based on ABCG2 (Hsa)
- abcg2d (ATP binding cassette subfamily G member 2 (JR blood group)): implicated via orthology, IEA based on ABCG2 (Hsa)
- aicda (activation induced cytidine deaminase): marker via orthology, IEA based on AICDA (Hsa)
- bcl6aa (BCL6 transcription repressor aa): implicated via orthology, IEA based on BCL6 (Hsa)
- bcl6ab (BCL6A transcription repressor b): implicated via orthology, IEA based on BCL6 (Hsa)
- brd2a (bromodomain containing 2a): implicated via orthology, IEA based on BRD2 (Hsa)
- brd2b (bromodomain containing 2b): implicated via orthology, IEA based on BRD2 (Hsa)
- btk (Bruton tyrosine kinase): implicated via orthology, IEA based on BTK (Hsa)
- cd40 (CD40 molecule, TNF receptor superfamily member 5): implicated via orthology, IEA based on CD40 (Hsa)
- ezh2 (enhancer of zeste 2 polycomb repressive complex 2 subunit): implicated via orthology, IEA based on EZH2 (Hsa), Ezh2 (Mmu)
- il21r.1 (interleukin 21 receptor, tandem duplicate 1): implicated via orthology, IEA based on IL21R (Hsa)
- il21r.2 (interleukin 21 receptor, tandem duplicate 2): implicated via orthology, IEA based on IL21R (Hsa)
- lgals2a (galectin 2a): marker via orthology, IEA based on Lgals1 (Rno)
- nfatc2a (nuclear factor of activated T cells 2a): implicated via orthology, IEA based on NFATC2 (Hsa)
- tfr1a (transferrin receptor 1a): implicated via orthology, IEA based on TFRC (Hsa)
- tfr1b (transferrin receptor 1b): implicated via orthology, IEA based on TFRC (Hsa)

Further genes annotated to more specific terms (183):
cbx7b, cd40lg, icam3, dis3, dnmt3bb.3, zmp:0000001138, cyp2y3, nras, il1fma, bcl11aa, ccnd2b, mhc2dab, ccnd1, atp6v1b2a, ifng1, cyp3c1, mhc1uba, tert, b2m, apoea, gstp1.1, prdm1c, mafa, ephx1, gpx1b,
cxcr4a, myb, stat5b, zmp:0000001289, irf4b, cbl, birc2, vegfaa, bcl2l10, im:7151449, apoeb, myca, zgc:194990, il6, pon1, tgfb1a, ccnd2a, bcl2b, si:ch73-54f23.4, zgc:123107, cyp3c3, atp6v1b2b, dre-mir-21-1, si:busm1-194e12.8, calr,
pecam1b, zgc:56622, si:dkey-219e21.2, gstt1a, xrcc4, tnfa, gpx3, ephx5, mhc1zda, prdm1b, ercc1, robo1, nox1, abl1, igf2r, ikzf1, il4r.1, tfpia, ranbp2, eng, tnfrsfa, mhc1zfa, xrcc1, malt1, irf4a,
zgc:171470, mhc2d8.45b1, mhc1zca, ccnd3, hk1, fas, bcl2a, ccn1, tgfb1b, vma21, mhc2dga, ccdc50a, xrcc3, si:ch211-114c12.5, myd88, dicer1, irf4l, prdm1a, spp1, si:ch211-226m16.2, faslg, polr1g, gnas, mhc1zea, rbp1.1,
tp53, cd79b, cd86, cfhl5, ercc2, cd28, mhc1zba, mhc2dbb, xrcc5, notch2, fgg, gstm.1, bcl11ab, cyp3c4, pecam1a, mki67, cbx7a, lig4, il10, mthfr, mhc2dcb, sparc, si:dkey-27j5.8, cxcr4b, kdsr,
il1b, lxn, f13a1a.1, si:dkey-24p1.1, dsg2l, xdh, smurf2, kras, f13a1b, bcl10, tnfb, irf8, vegfab, cyp3a65, met, tyms, dsg2.1, dnmt3bb.2, gstp1.2, dnmt3ba, f3b, dre-mir-21-2, nfkbiab, rragca, calr3a,
mhc1zja, gstm.2, ccdc50b, flt3, rbp1.2, mafb, f3a, ace, gpx1a, cfhl2, nqo1, nfkbiaa, sod2, mhc2daa, thbd, fto, gstt1b, cdkn2, mhc1uma, dkc1, tnfsf13, dnmt3bb.1, mtrr, cyp1a, nono,
mtr, ifng1r, mhc2dgb, card11, ms4a17a.11, si:zfos-411a11.2, mycb, stat5a

Disease: B-cell lymphoma
A non-Hodgkin lymphoma that has material basis in B cells.
Identifier: DOID:707
Synonyms: B-cell lymphocytic neoplasm; B-cell lymphomas; B-Cell Non-Hodgkin Lymphoma, Somatic; B-cell non-Hodgkins lymphoma
Parent terms: is a non-Hodgkin lymphoma; is a leukocyte disease
Child terms with annotated genes: mantle cell lymphoma (8); marginal zone lymphoma (15); follicular lymphoma (14); lymphoplasmacytic lymphoma (9); B-lymphoblastic leukemia/lymphoma (66); large B-cell lymphoma (33); mature B-cell neoplasm (125)
